positive regulation of neuromuscular synaptic transmission
Bos taurus, Gene Ontology annotations

Any process that activates or increases the frequency, rate or extent of neuromuscular synaptic transmission.

Identifier: GO:1900075
Parent terms: is a positive regulation of synaptic transmission; is a regulation of neuromuscular synaptic transmission
Regulates: positively regulates neuromuscular synaptic transmission
Aspect: biological process
Evidence codes: IBA biological aspect of ancestor

Genes annotated directly (1):
- RAPSN (receptor associated protein of the synapse): involved in, IBA
